Transcription factor: ORC2 (origin recognition complex subunit 2)
Species: Homo sapiens
Database: TransmiR v3, ChIP-seq

Level 1: binding at a predicted promoter (15):
hsa-mir-11401 hsa-mir-12136 hsa-mir-144 hsa-mir-4252 hsa-mir-4257 hsa-mir-451a hsa-mir-4632 hsa-mir-4732 hsa-mir-4772 hsa-mir-548o hsa-mir-5684 hsa-mir-6504 hsa-mir-6741 hsa-mir-7846 hsa-mir-7854

Level 2: binding at a promoter supported by high-throughput data (8):
hsa-mir-1302-5, hsa-mir-4485, hsa-mir-486-1, hsa-mir-6723, hsa-mir-6802, hsa-mir-6803, hsa-mir-6804, hsa-mir-6816
